# MEIS3 (Meis homeobox 3)

Organism: Homo sapiens
Source: ChEA3 tissue library, colon
Content: genes co-expressed with the factor in samples of this tissue

Co-expressed genes (300):
APLP1, BRSK1, NLGN2, PCBP4, CADM4, MGAT5B, PTPRS, FZD2, TUBB4A, TMSB15A, MSI1, KIF5A, LLGL1, CELSR2, FAM171A2, ADGRB2, USP11, DPYSL4, RCOR2, PAX2, ATP1A3, ADAMTS7, NACAD, MAP6, DLG4,
SYNGR1, NKAIN1, RAB6B, GNG3, DPYSL5, GPC2, DISP3, SALL1, CRMP1, NAT14, CCDC184, PIANP, PTPRZ1, PLPPR3, ARNT2, SBK1, LRRC4B, LINGO1, ROBO3, GDI1, DBN1, LL0XNC01-240C2.1, GPR173, FAM219A, RHBDL3,
SEPTIN3, PAX6, TUBA1A, WNT7B, UNCX, STOX2, TMEM132A, MAPK8IP2, INA, NHLH1, STMN4, LHX5, PRR36, SCRT1, TUBB2B, SLITRK1, BSN, MAGED4B, CELF3, PDZD4, NYAP1, CACNG7, PHF21B, SCRT2, FNDC5,
ANKRD13B, APC2, SOX3, TTYH1, KIF1A, GAP43, TMEM59L, DCX, SPSB4, MEX3A, ELAVL3, GLIS2, KIF5C, FAM181A, BTBD17, ARHGAP33, FGFBP3, SEMA5B, RP11-216N14.5, GDF3, MEGF10, IGLON5, TRAPPC13P1, TAGLN3, GDAP1L1,
MAGEL2, IRX1, SLC32A1, GPR50, ADGRA1, IGDCC3, NSG2, IGFBPL1, C1QL4, HOXC10, MPP2, B4GALNT4, LBX1, PALM, DCC, REEP2, ST8SIA2, LOXL3, CNTN2, NEUROD4, SLIT1, HS6ST1, CAMKV, BMERB1, GLI2,
HES5, CORO2B, WNT7A, NCAN, DLL3, MLLT11, BEX1, CCDC136, PAX7, FABP7, TMEM151B, PAX3, PNMA8A, NKAIN4, RTL5, FSD1, MAP2, GAREM2, CCDC160, STMN2, EFNB3, TUBB3, SOX1, SLC6A5, BRSK2,
CRYGC, NES, SYT11, TMEM196, MYT1, ENO2, FIMP1, KCNQ2, ARK2C, FEZ1, SMO, VANGL2, CD276, P2RX3, MAGED1, NUDT10, ACTL6B, TFAP2A, ZIC3, MACROH2A2, CRABP1, BEX3, NCAM1, GSX2, MAPT,
L1CAM, NEUROG1, ZIC4, PNMA2, PHC1P1, DPF1, CERS1, PTMS, CHRNA4, SLC7A3, HCN4, RTL8C, FBLL1, FGD1, SRRM3, ISYNA1, C14orf132, OBSL1, RGS20, SDK2, PTF1A, RFX4, SYT3, ZMYM3, CDH4,
CACHD1, PRAF2, SYT4, EBF3, NEUROG2, SLC17A6, PJA1, SALL2, CTIF, CTNND2, CRB2, MAPK8IP1, TUBB, PLXNA1, SMARCA1, WASF3, RND2, ASTN1, RGMA, C2CD4C, PRRX2, LRRN1, KIF3C, MN1, SLC4A3,
MSANTD3-TMEFF1, LZTS1, MAGED2, IRX3, SOX12, ELFN1, PPFIA4, ZNF423, FGFR1, NUMBL, CNTFR, TKTL1, KLC2, LAMP5, NR2F1, KLHL29, SCUBE2, P3H3, CSPG5, MTSS2, LMX1B, CASKIN1, C6orf118, CRYGEP, CRYGD,
ERCC2, ELAVL4, SYT2, CRYGFP, WASF1, PTOV1, VAT1L, CDR2L, ATP6V1G2, PCGF2, DNAJB5, GBX2, POU3F3, B4GALNT1, BOC, GAD2, GPC1, DNER, MARK4, SV2A, GAL3ST3, PCDH8, CENPVL1, RP11-141O19.1, CHN1,
LRRC3, NMNAT2, ZDHHC22, RP11-100G15.7, NLGN3, ACTR1A, CELSR3, BCORL1, ASIC4, HOXB1, NOTCH3, CCDC140, SHANK1, ASIC1, NREP, NHLH2, PLP1, TMEFF1, UBA1, LIMK1, MAGED4, DCLK2, FGFRL1, CLIP3, GDF1
